Organism: Homo sapiens
Source: Enrichr library Jensen COMPARTMENTS
Set type: proteins located in a subcellular compartment
Resource: http://compartments.jensenlab.org/

Genes (28):
GPER1 SLC32A1 SLC17A7 RIMS3 GAD1 PPFIA3 UNC13B ERC1 DGKI SYN1 PPFIA1 SV2A RIMS4 PPFIA4 SYT11 GRM7 BSN UNC13C NUFIP1 ERC2 NANOGNB ADORA1 SYP UNC13A RIMS2
FZD3 PPFIA2 PCLO

Gene set: Presynaptic active zone
